cleft soft palate
Mus musculus, Alliance of Genome Resources disease annotations

A cleft palate that is characterized as a fissure type embryopathy that affects in varying degrees the soft palate.

Identifier: DOID:0110214
Synonyms: cleft velum; cleft velum palatinum
Parent terms: is a cleft palate
Evidence codes: TAS traceable author statement

Associated genes (1):
- Tgfbr2 (transforming growth factor, beta receptor II): implicated, TAS (Tgfbr2<tm1.2Hlm>) PMID:24496627
